Organism: Homo sapiens
Source: Enrichr library DSigDB
Set type: genes related to a drug: targets, kinase assay hits, perturbation signatures and literature links
Resource: http://tanlab.ucdenver.edu/DSigDB/DSigDBv1.0/

Genes (104):
ABCB1, ABCC4, ADGRG1, ALOX15, ANKRD22, ANXA2, AQP9, AR, BAD, BCL2, BCL2L1, BECN1, BGLAP, CASP9, CCNE1, CD14, CD300A, CDA, CDK2, CDKN1A, CDKN1B, CDKN2D, CSTF2T, CXCL8, CYP24A1,
CYP2B6, CYP2C9, CYP2D6, CYP3A4, CYP3A5, EHMT2, ESR1, F13A1, FGF23, FOS, GAS7, GC, GMNN, HSPB1, IFNG, IL10, IL6, ITGAM, ITGAX, ITGB2, JUN, KIT, KL, LRRC25, LY75,
MAPT, MCEMP1, ME1, MMP2, MS4A6A, MT-ND4, MTOR, NCOA1, NCOR2, NFE2L2, NR1H2, NR1I2, NR2F1, NR4A2, NR5A1, NR5A2, PARP1, PIK3C3, PIP5K1B, PLD4, PML, PPARD, PPARG, PTH, PXN,
RAF1, RARA, RB1, RGS1, RPS6KB1, RUNX2, RXRA, RXRG, SFTPB, SLC26A11, SLC2A14, SLC46A1, SLCO1A2, SPARC, SPP1, SULF2, TAFAZZIN, TDP1, TGFB1, TGM2, TLR2, TLR4, TNFRSF11B, TNFSF10, TNFSF11,
TXNIP, UBE2E1, VDR, VIM

Set: cholecalciferol CTD 00005655
